GO term: semicircular canal formation
Species: Canis lupus familiaris
Database: Gene Ontology annotations
Description: The developmental process pertaining to the initial formation of the semicircular canal from the otic vesicle. This process begins with the regionalization of the vesicle that specifies the area where the vesicles will form and continues through the process of fusion which forms the initial tubes.
Identifier: GO:0060876
Parent terms: is a tube formation; part of semicircular canal morphogenesis
Aspect: biological process
Evidence codes: IEA electronic annotation

Genes annotated directly (1):
- HOXA1 (homeobox A1): involved in, IEA
